Disease: nephronophthisis 13
Species: Rattus norvegicus
Database: Alliance of Genome Resources disease annotations
Description: A nephronophthisis that has material basis in homozygous or compound heterozygous mutation in the WDR19 gene on chromosome 4p14.
Identifier: DOID:0111121
Synonyms: NPHP13
Parent terms: is a nephronophthisis
Evidence codes: IEA electronic annotation

Associated genes (1):
- Wdr19 (WD repeat domain 19): implicated via orthology, IEA based on WDR19 (Hsa)
